# MP_ABNORMAL_VITAMIN_A_LEVEL

Organism: Mus musculus
Source: MSigDB 2026.2.Mm, Mammalian Phenotype Ontology

any anomaly in the concentration of any of the vitamin A compounds, retinol, retinal (retinaldehyde) and retinoic acid; animals can not synthesize vitamin A de novo, but form it through oxidative cleavage of carotenoids supplied in the diet

Members (15):
- Rbp7 (retinol binding protein 7, cellular)
- Rbp4 (retinol binding protein 4, plasma)
- Adh7 (alcohol dehydrogenase 7 (class IV), mu or sigma polypeptide)
- Dgat1 (diacylglycerol O-acyltransferase 1)
- Sik3 (SIK family kinase 3)
- Dhrs3 (dehydrogenase/reductase 3)
- Abca4 (ATP-binding cassette, sub-family A member 4)
- Stra6 (stimulated by retinoic acid gene 6)
- Ttr (transthyretin)
- Rdh1 (retinol dehydrogenase 1 (all trans))
- Lrat (lecithin-retinol acyltransferase (phosphatidylcholine-retinol-O-acyltransferase))
- Rho (rhodopsin)
- Bco1 (beta-carotene oxygenase 1)
- Rbp2 (retinol binding protein 2, cellular)
- Rbp1 (retinol binding protein 1, cellular)

Exact source: MP:0011232
